GOBP_RESPONSE_TO_VITAMIN_D
Homo sapiens, MSigDB 2026.2.Hs, GO biological process

response to vitamin D

Exact source: GO:0033280

Members (36):
ALPL AQP3 BGLAP BMP7 CASR CD4 CDKN2D CDON CXCL10 CYP24A1 CYP27B1 FES FGF23 GDAP1 KANK2 KL MIR125B1 MN1 NCOA3 PENK PHEX PIM1 PTH RXRA SFRP1
SLC22A4 SNAI2 SNW1 SPP1 STC1 STC2 TGFB1 TPCN2 TRIM25 TYR VDR
